Disease: hyperinsulinemic hypoglycemia
Species: Homo sapiens
Database: Rat Genome Database disease ontology annotations
Description: A carbohydrate metabolic disorder that involves low blood glucose resulting from an excess of insulin.
Identifier: DOID:13317
Synonyms: autosomal recessive hyperinsulinism; familial hyperinsulinism with pancreatic nesidioblastosis; hyperinsulinemia hypoglycemia of infancy; hyperinsulinemic hypoglycemia of infancy; infancy hyperinsulinemia hypoglycemia; islet cell hyperplasia
Parent terms: is a hypoglycemia
Child terms with annotated genes: familial hyperinsulinemic hypoglycemia 7 (1); familial hyperinsulinemic hypoglycemia 4 (3); familial hyperinsulinemic hypoglycemia 3 (1); familial hyperinsulinemic hypoglycemia 6 (1); familial hyperinsulinemic hypoglycemia 2 (1); familial hyperinsulinemic hypoglycemia 1 (2); familial hyperinsulinemic hypoglycemia 5 (1); familial hyperinsulinemic hypoglycemia 8 (1); Congenital Hyperinsulinism (8)
Evidence codes: IAGP association of genotype and phenotype

Genes annotated directly (9):
- KCNJ11 (potassium inwardly rectifying channel subfamily J member 11): IAGP from ClinVar PMID:10559219; IAGP from ClinVar PMID:11318841; IAGP from ClinVar PMID:14551916; 6 more
- YARS1 (tyrosyl-tRNA synthetase 1): IAGP from ClinVar PMID:27633801
- NSD1 (nuclear receptor binding SET domain protein 1): IAGP from ClinVar PMID:25741868
- WARS2 (tryptophanyl tRNA synthetase 2, mitochondrial): IAGP from ClinVar PMID:25741868
- CACNA1D (calcium voltage-gated channel subunit alpha1 D): IAGP from ClinVar
- ABCC8 (ATP binding cassette subfamily C member 8): IAGP from ClinVar PMID:10194514; IAGP from ClinVar PMID:10204114; IAGP from ClinVar PMID:10338089; 26 more
- BTK (Bruton tyrosine kinase): IAGP from ClinVar PMID:11438999
- GCK (glucokinase): IAGP from ClinVar PMID:19884385
- HADH (hydroxyacyl-CoA dehydrogenase): IAGP from ClinVar PMID:25741868; IAGP from ClinVar PMID:28492532; IAGP from ClinVar PMID:29280746

Further genes annotated to more specific terms (8):
GLUD1, HNF4A, INSR, KCNT2, LOC129992931, SLC16A1, SLC25A36, TBC1D4
